MP_ABNORMAL_SPLEEN_B_CELL_FOLLICLE_SIZE
Mus musculus, MSigDB 2026.2.Mm, Mammalian Phenotype Ontology

deviation from the normal size of the B cell follicles in the spleen

Exact source: MP:0014338

Members (12):
Abcc4, Akap13, Fen1, Gimap5, Gpc3, Mfge8, Prkcz, Rel, Rras2, Stk4, Tcirg1, Trex1
